Gene set: MRPL32
Species: Homo sapiens
Database: Harmonizome dataset Pathway Commons Protein-Protein Interactions
Description: mitochondrial ribosomal protein L32. Mammalian mitochondrial ribosomal proteins are encoded by nuclear genes and help in protein synthesis within the mitochondrion. Mitochondrial ribosomes (mitoribosomes) consist of a small 28S subunit and a large 39S subunit. They have an estimated 75% protein to rRNA composition compared to prokaryotic ribosomes, where this ratio is reversed. Another difference between mammalian mitoribosomes and prokaryotic ribosomes is that the latter contain a 5S rRNA. Among different species, the proteins comprising the mitoribosome differ greatly in sequence, and sometimes in biochemical properties, which prevents easy recognition by sequence homology. This gene encodes a 39S subunit protein that belongs to the L32 ribosomal protein family. A pseudogene corresponding to this gene is found on chromosome Xp. [provided by RefSeq, Jul 2008] (NCBI Entrez Gene Database, 64983)
Link: http://www.ncbi.nlm.nih.gov/gene/64983
Set type: interacting protein
Association: protein-protein associations from low-throughput or high-throughput protein-protein interaction data
Measurement: association by data aggregation

Genes (235):
AARS2, AASS, ABCB7, ACAD9, ACADVL, ACOT9, AFG3L2, AGK, AIFM1, ALDH18A1, ALDH1B1, ALDH1L2, ALDH2, AP2M1, ATAD3A, ATAD3B, ATP5F1A, ATP5F1B, ATP5F1C, ATP5MG, ATP5PB, ATP5PD, C1QBP, CHCHD1, CLPX,
COQ8A, COX4I1, CPT2, DAP3, DBT, DDX28, DHX30, DLD, DNAJA3, ECH1, ECI1, ERAL1, ERGIC1, ERLIN2, ETFA, FARS2, FASTKD1, FASTKD2, FLAD1, FUBP1, GADD45GIP1, GLDC, GLUD1, GRPEL1, GRSF1,
GTPBP10, HADHA, HARS2, HDHD5, HK1, HNF4A, HNRNPDL, HSD17B10, HSPA1B, HSPA9, HSPD1, IGF2BP2, ILF3, IMMT, ISCA1, KARS1, LETM1, LONP1, LRPPRC, MALSU1, MCAT, MCCC2, MCU, ME2, METTL17,
MMAB, MMUT, MOV10, MPV17, MRM1, MRM3, MRPL1, MRPL10, MRPL11, MRPL12, MRPL13, MRPL14, MRPL15, MRPL16, MRPL17, MRPL18, MRPL19, MRPL2, MRPL20, MRPL21, MRPL22, MRPL24, MRPL27, MRPL28, MRPL3,
MRPL37, MRPL38, MRPL39, MRPL4, MRPL40, MRPL41, MRPL42, MRPL43, MRPL44, MRPL45, MRPL46, MRPL47, MRPL48, MRPL49, MRPL50, MRPL51, MRPL52, MRPL54, MRPL55, MRPL58, MRPL9, MRPS10, MRPS11, MRPS14, MRPS15,
MRPS16, MRPS17, MRPS18A, MRPS18B, MRPS2, MRPS21, MRPS22, MRPS23, MRPS24, MRPS25, MRPS26, MRPS27, MRPS28, MRPS30, MRPS31, MRPS34, MRPS35, MRPS5, MRPS6, MRPS7, MRPS9, MRRF, MTG1, MTIF2, MTPAP,
MTRES1, NDUFA13, NDUFA9, NDUFAF3, NDUFS1, NDUFS2, NDUFS3, NDUFS8, NDUFV1, NGRN, NIPSNAP1, NME4, NOA1, NRF1, NSUN4, OAT, OXA1L, PARS2, PCCB, PDK3, PGAM5, PHB1, PHB2, PMPCA, PMPCB,
PNPT1, POLDIP2, POLRMT, PRDX4, PRDX5, PRORP, PTCD1, PTCD3, PUS1, PUSL1, PYCR2, RARS2, RBFA, RCC1L, RPUSD3, RPUSD4, SARS2, SCFD1, SDHA, SFXN1, SHMT2, SLC25A1, SLC25A10, SLC25A11, SLC25A12,
SLC25A13, SLC25A18, SLC25A3, SLC25A4, SLC25A5, SLC25A6, SLIRP, SSBP1, STOML2, SUCLA2, SUCLG1, SUCLG2, SUPV3L1, TARS2, TEFM, TFAM, TFB1M, THNSL1, TIMM17B, TIMM21, TMLHE, TOP1, TRMT10C, TRUB2, TSR1,
TUFM, TWNK, UQCRC1, UQCRC2, UQCRFS1, VARS2, VDAC1, VDAC3, YARS2, YME1L1
